PMC4562315 F3
Homo sapiens, Enrichr library PFOCR Pathways 2023

Study: PMC4562315
Set type: genes read from a pathway figure of a published paper
Resource: https://pfocr.wikipathways.org/

Genes (13):
- TYR (tyrosinase)
- LATS2 (large tumor suppressor kinase 2)
- APC (APC regulator of Wnt signaling pathway)
- AXIN2 (axin 2)
- MST1 (macrophage stimulating 1)
- TP73 (tumor protein p73)
- ATM (ATM serine/threonine kinase)
- LGR5 (leucine rich repeat containing G protein-coupled receptor 5)
- TRP73
- LATS1 (large tumor suppressor kinase 1)
- AXIN1 (axin 1)
- ABL1 (ABL proto-oncogene 1, non-receptor tyrosine kinase)
- BAX (BCL2 associated X, apoptosis regulator)
